Organism: Homo sapiens
Source: miEAA, miRWalk GO mature

microRNAs (23):
- hsa-let-7c-3p
- hsa-miR-100-5p
- hsa-miR-122-5p
- hsa-miR-1226-3p
- hsa-miR-124-3p
- hsa-miR-155-5p
- hsa-miR-16-5p
- hsa-miR-185-5p
- hsa-miR-186-3p
- hsa-miR-197-3p
- hsa-miR-20a-5p
- hsa-miR-221-3p
- hsa-miR-26b-5p
- hsa-miR-324-5p
- hsa-miR-335-5p
- hsa-miR-375-3p
- hsa-miR-423-3p
- hsa-miR-425-5p
- hsa-miR-484
- hsa-miR-615-3p
- hsa-miR-766-3p
- hsa-miR-9-5p
- hsa-miR-92a-3p

microRNA set: GO0019674 nad metabolic process
